# regulation of chromosome condensation

Organism: Drosophila melanogaster
Source: Gene Ontology annotations
Aspect: biological process
Evidence codes: IMP mutant phenotype

Any process that modulates the rate, frequency, or extent of chromosome condensation, the progressive compaction of dispersed interphase chromatin into threadlike chromosomes prior to mitotic or meiotic nuclear division, or during apoptosis, in eukaryotic cells.

Genes annotated directly (1):
- slmb (supernumerary limbs): involved in, IMP PMID:23530065

Further genes annotated to more specific terms (7):
barr, Cap-D2, Cap-D3, Cap-G, Cap-H2, glu, SMC2

Identifier: GO:0060623
Parent terms: is a regulation of chromosome organization
Regulates: regulates chromosome condensation
Child terms with annotated genes: positive regulation of chromosome condensation (7)
